# regulation of protein depolymerization

Organism: Gallus gallus
Source: Gene Ontology annotations
Aspect: biological process
Evidence codes: IEA electronic annotation

Any process that modulates the frequency, rate or extent of protein depolymerization.

Genes annotated directly (1):
- ASPH (aspartate beta-hydroxylase): involved in, IEA

Further genes annotated to more specific terms (61):
- ACTN2 (actinin alpha 2)
- ADD1 (adducin 1)
- ADD2 (adducin 2)
- ADD3 (adducin 3 (gamma))
- APC (APC, WNT signaling pathway regulator)
- APC2 (APC2, WNT signaling pathway regulator)
- ARHGEF2 (Rho/Rac guanine nucleotide exchange factor 2)
- ATXN7 (ataxin 7)
- BMERB1 (bMERB domain containing 1)
- CAMSAP1 (calmodulin regulated spectrin associated protein 1)
- CAMSAP2 (calmodulin regulated spectrin associated protein family member 2)
- CAPG (capping actin protein, gelsolin like)
- CAPZA1 (capping actin protein of muscle Z-line alpha subunit 1)
- CAPZA2 (capping actin protein of muscle Z-line alpha subunit 2)
- CAPZA3 (capping actin protein of muscle Z-line alpha subunit 3)
- CAPZB (capping actin protein of muscle Z-line beta subunit)
- CARMIL1 (capping protein regulator and myosin 1 linker 1)
- CIB1 (calcium and integrin binding family member 1)
- CKAP2 (cytoskeleton associated protein 2)
- CLASP1 (cytoplasmic linker associated protein 1)
- CLASP2 (cytoplasmic linker associated protein 2)
- CRACD (capping protein inhibiting regulator of actin dynamics)
- FGF13 (fibroblast growth factor 13)
- FLII (FLII, actin remodeling protein)
- GSN (gelsolin)
- HDGFRP3 (hepatoma-derived growth factor, related protein 3)
- HSPB1 (heat shock protein family B (small) member 1)
- KIF21A (kinesin family member 21A)
- LIMA1 (LIM domain and actin binding 1)
- LMOD1 (leiomodin 1)
- LMOD2 (leiomodin 2)
- LMOD3 (leiomodin 3)
- MAP1A (microtubule associated protein 1A)
- MAP1B (microtubule associated protein 1B)
- MAP1S (microtubule associated protein 1S)
- MTPN (myotrophin)
- NAV3 (neuron navigator 3)
- NES (nestin)
- PDXP (pyridoxal phosphatase)
- PLEK (pleckstrin)
- PLEKHH2 (pleckstrin homology, MyTH4 and FERM domain containing H2)
- RLTPR (RGD motif, leucine rich repeats, tropomodulin domain and proline-rich containing)
- SCIN (scinderin)
- SH3BP1 (SH3 domain binding protein 1)
- SPAST (spastin)
- SPTB (spectrin beta, erythrocytic)
- SPTBN1 (spectrin beta, non-erythrocytic 1)
- SPTBN2 (spectrin beta, non-erythrocytic 2)
- STMN2 (stathmin 2)
- SVIL (supervillin)
- SWAP70 (switching B cell complex subunit SWAP70)
- TAOK1 (TAO kinase 1)
- TMOD1 (tropomodulin 1)
- TMOD2 (tropomodulin 2)
- TMOD3 (tropomodulin 3)
- TMOD4 (tropomodulin 4)
- TPX2 (TPX2, microtubule nucleation factor)
- TTBK2 (tau tubulin kinase 2)
- TWF2 (twinfilin actin binding protein 2)
- VIL1 (villin 1)
- VILL (villin like)

Identifier: GO:1901879
Synonyms: regulation of protein polymer breakdown; regulation of protein polymer catabolic process; regulation of protein polymer catabolism; regulation of protein polymer degradation
Parent terms: is a regulation of protein-containing complex disassembly
Regulates: regulates protein depolymerization
Child terms with annotated genes: regulation of actin filament depolymerization (37); regulation of intermediate filament depolymerization (1); regulation of microtubule depolymerization (23); negative regulation of protein depolymerization (47); positive regulation of protein depolymerization (10)
